Organism: Homo sapiens
Source: miEAA, miRTarBase mature

microRNAs (16):
hsa-miR-4725-3p, hsa-miR-7-5p, hsa-miR-15a-5p, hsa-miR-6780b-5p, hsa-miR-450a-2-3p, hsa-miR-15b-5p, hsa-miR-16-5p, hsa-miR-3150a-3p, hsa-miR-6810-5p, hsa-miR-377-3p, hsa-miR-6857-5p, hsa-miR-2110, hsa-miR-4271, hsa-miR-195-5p, hsa-miR-6763-5p, hsa-miR-1915-3p

microRNA set: TMEM69
